# autosomal dominant hyaline body myopathy

Organism: Homo sapiens
Source: Alliance of Genome Resources disease annotations
Evidence codes: IAGP association of genotype and phenotype; IEA electronic annotation

A hyaline body myopathy that has material basis in heterozygous mutation in MYH7 on 14q11.2.

Associated genes (10):
- MYH1 (myosin heavy chain 1): implicated via orthology, IEA based on Mhc (Dme)
- MYH13 (myosin heavy chain 13): implicated via orthology, IEA based on Mhc (Dme)
- MYH15 (myosin heavy chain 15): implicated via orthology, IEA based on Mhc (Dme)
- MYH2 (myosin heavy chain 2): implicated via orthology, IEA based on Mhc (Dme)
- MYH3 (myosin heavy chain 3): implicated via orthology, IEA based on Mhc (Dme)
- MYH4 (myosin heavy chain 4): implicated via orthology, IEA based on Mhc (Dme)
- MYH6 (myosin heavy chain 6): implicated via orthology, IEA based on Mhc (Dme)
- MYH7 (myosin heavy chain 7): implicated, IAGP PMID:14520662; IAGP | implicated via orthology, IEA based on Mhc (Dme)
- MYH7B (myosin heavy chain 7B): implicated via orthology, IEA based on Mhc (Dme)
- MYH8 (myosin heavy chain 8): implicated via orthology, IEA based on Mhc (Dme)

Identifier: DOID:0111269
Synonyms: autosomal dominant myosin storage congenital myopathy 7A; CMYO7A; CMYP7A; congenital myopathy 7A; MSMA; myopathy with lysis of type I myofibrils
Parent terms: is a autosomal dominant disease; is a scapuloperoneal myopathy; is a hyaline body myopathy
